Organism: Rattus norvegicus
Source: miEAA, GO Annotations indirect mature

microRNAs (9):
- rno-let-7a-5p
- rno-miR-1-3p
- rno-miR-18a-5p
- rno-miR-195-5p
- rno-miR-19b-3p
- rno-miR-206-3p
- rno-miR-214-3p
- rno-miR-25-3p
- rno-miR-320-3p

microRNA set: positive regulation of glycolytic process (GO:0045821)
